Disease: atrial septal defect 8
Species: Homo sapiens
Database: GenCC gene-disease validity submissions
Identifier: MONDO:0013750

Genes (1):
- CITED2 (Cbp/p300 interacting transactivator with ED-rich tail 2): moderate (autosomal dominant, Laboratory for Molecular Medicine)
